# cysteine-type endopeptidase activity

Organism: Candida albicans SC5314
Source: Gene Ontology annotations
Aspect: molecular function
Evidence codes: IBA biological aspect of ancestor; IDA direct assay; IEA electronic annotation; IMP mutant phenotype

Catalysis of the hydrolysis of internal, alpha-peptide bonds in a polypeptide chain by a mechanism in which the sulfhydryl group of a cysteine residue at the active center acts as a nucleophile.

Genes annotated directly (5):
- GPI8 (GPI-anchor transamidase): enables, IMP PMID:32081427
- ESP1 (separase): enables, IBA
- RIM13 (Rim13p): enables, IBA
- CAALFM_CR03220CA (cysteine protease): enables, IBA
- MCA1 (Ca(2+)-dependent cysteine protease): enables, IDA PMID:21415530; IEA; IBA

Identifier: GO:0004197
Synonyms: thiol endopeptidase activity
Parent terms: is a endopeptidase activity; is a cysteine-type peptidase activity
Child terms with annotated genes: GPI-anchor transamidase activity (1); calcium-dependent cysteine-type endopeptidase activity (1)
